ClinVar Gene-Phenotype Associations 2025
Organism: Homo sapiens
Source: Harmonizome
SNP-phenotype associations curated by ClinVar users from various sources

## Thromboembolism
The formation of a blood clot inside a blood vessel that subsequently travels through the blood stream from the site where it formed to another location in the body, generally leading to vascular occlusion at the distant site. (Human Phenotype Ontology, HP_0001907)
Genes: F5, PROC, PROS1, SERPINC1

## Fibromatosis
A poorly circumscribed neoplasm arising from the soft tissues. It is characterized by the presence of spindle-shaped fibroblasts and an infiltrative growth pattern. (Experimental Factor Ontology, EFO_0000497)
Genes: REST, SOS1

## Laminopathy
Genes: LMNA

## Hyperinsulinemia
Genes: HNF1A, KCNJ11

## Hypokalemia
Genes: CLDN10, SLC12A3

## Citrullinemia
An urea cycle disorder that involves the accumulation of ammonia in the blood. (Human Disease Ontology, DOID_9273)
Genes: ARSA, ASS1, SLC25A13

## Ophthalmoplegia
Genes: KIF5B

## Hyperhomocysteinemia
An amino acid metabolic disorder that involves an abnormally large level of homocysteine in the blood. (Human Disease Ontology, DOID_9279)
Genes: LOC102724560

## Saccharopinuria
Genes: AASS

## Omodysplasia
Genes: GPC6

## Hemiplegia
Genes: ATP1A3, SCN5A

## Oligospermia
Genes: MSH4, SACK1F, TTLL10

## Fucosidosis
OMIM mapping confirmed by DO. [SN]. (Human Disease Ontology, DOID_14500)
Genes: FUCA1

## Metachondromatosis
Metachondromatosis (MC) is a rare disorder characterized by the presence of both multiple enchondromas and osteochondroma-like lesions. (Orphanet Rare Disease Ontology, Orphanet_2499)
Genes: PTPN11

## Retinoblastoma
A retinal cell cancer and malignant neoplasm of retina and neuroblastoma and neuroendocrine tumors that derives_from the tissues of the retina. (Human Disease Ontology, DOID_768)
Genes: CDKN2A, LPAR6, MUTYH, PTCH1, RB1

## Hyperproinsulinemia
Genes: INS, INS-IGF2, TH

## Lathosterolosis
Lathosterolosis is an extremely rare inborn error of sterol biosynthesis characterized by facial dysmorphism, congenital anomalies (including limb and kidney anomalies), failure to thrive, developmental delay and liver disease. (Orphanet Rare Disease Ontology, Orphanet_46059)
Genes: C5, SC5D

## Mephenytoin
Genes: CYP2C19

## Cephalocele
A congenital defect in the skull, whereby there is a protrusion of part of the cranial contents through a congenital defect in the cranium, usually covered with skin or mucous membrane. The term encephalocele refers to a subclass of these lesions in which brain tissue protrudes through the defect. (Human Phenotype Ontology, HP_0011815)
Genes: PIBF1

## Dyskinesia
A movement disorder which consists of effects including diminished voluntary movements and the presence of involuntary movements. (Human Phenotype Ontology, HP_0100660)
Genes: ADCY5, ATP1A3, CSTB, GNAO1

## Acheiropodia
Genes: LMBR1

## Tachycardia
A rapid heartrate that exceeds the range of the normal resting heartrate for age. (Human Phenotype Ontology, HP_0001649)
Genes: MYH7

## Hydroxykynureninuria
Genes: KYNU

## Hypogonadism
A gonadal disease that is characterized by diminished functional activity of the gonads. (Human Disease Ontology, DOID_1924)
Genes: CHD7

## Oligohydramnios
A placenta disease that is characterized by a deficiency of amniotic fluid sometimes resulting in an embryonic defect through adherence between embryo and amnion. (Human Disease Ontology, DOID_12215)
Genes: PKHD1, TMEM67

## NEUROBLAST
Any embryonic cell which develops into a nerve cell or neuron; an immature nerve cell. (BRENDA Tissue and Enzyme Source Ontology, BTO_0000930)
Genes: KIF1B

## Hawkinsinuria
Genes: HPD

## Hyperphenylalaninemia
An increased concentration of L-phenylalanine in the blood. (Human Phenotype Ontology, HP_0004923)
Genes: PAH

## MACROTHROMBOCYTOPE
Genes: GP1BB

## Myotonia
An involuntary and painless delay in the relaxation of skeletal muscle following contraction or electrical stimulation. (Human Phenotype Ontology, HP_0002486)
Genes: CLCN1, FAM131B, RYR1

